Factor: Cbfa2t3 (CBFA2/RUNX1 translocation partner 3)
Organism: Mus musculus
Source: ChIP-Atlas target genes
Method: ChIP-seq peaks within 1 kb of the transcription start site, averaged over public experiments; at most 1,000 genes are listed

Genes ranked by mean peak score (1000):
Sult2b1 Tob1 Eapp H3f3b Cbfa2t3 Tex14 Rdm1 Crebzf Polr2a Sfi1 Deaf1 Dmpk Eps8l2 Srsf7 H1f2 H1f4 Gtf2a1 Errfi1 Ddx5 Cep95 H3c6 Pomgnt2 Arid5a Taf13 Calm1
Hes6 H2bc6 H2ac19 H2ac18 Srsf2 Mfsd11 Ctnnb1 Vcl Nherf1 H4c3 H4c18 Znfx1 Zfand5 H3c14 Fus Tsc22d1 H1f3 Ubb Actb Nabp1 Fam53a Calr Klhl22 Tex19.1 Gtf2b
Hexim1 Fcgbp Hnrnpa2b1 Cbx3 Raly Tnrc6c Nfe2l2 Rpl3 Rsrp1 H4f16 Hspa5 H2ax Eif4g2 Btg1 Gtf2f1 Dynll1 Txnip Btg2 H3c15 Fth1 Skp1 Ints6 Eef1a1 BC005537 H4c4
Tmem184a Tfrc Myo1d Gtf3c6 Hspa8 Tmem80 Atp1a1 Utp14b Acsl3 Slbp Vegfa Ifrd1 Taf4 Rfk Mat2a Dnaja1 Capn9 Hsp90aa1 Glce Jup Gls Paip2b Tecpr1 Gadd45g Tbc1d8
Wsb1 Junb Impdh2 Fam53c Zbtb37 Mknk2 Rps20 Krtap10-33 Spg11 H3f3a Tra2b Hhex Kmt5b Ing1 Rimbp3 Kdelr2 Rnaset2b Sub1 Calm2 Pdia3 Catsper2 Eif4a1 Rnaset2a Arih1 Prdx1
Rps12 Pcna Cirbp Oaz1 Dmxl1 Lsm14a Hnrnpab Actg1 Sdc4 Ppp1r8 Pkn1 Krtap16-1 Pabpc1 H2bc4 H2ac6 Tob2 Eif1 Rapgef6 Dynll2 Dnajb1 Klf6 Ddit4 Stmn1 Asmt Arl6ip1
H3c7 H2bc9 Slc25a4 Ubc Adpgk Jpt1 Cdkn1a Zscan25 Cfap97 Nufip2 Zfp36l1 Esyt2 Cdh1 Gpd1 Dynlt2a2 Dynlt2a3 Kctd20 Twsg1 Rnf216 Dgat1 Nsf Tbc1d20 AI661453 Cimip3 Tcte3
Taf1d Bkgd Hsp90ab1 Luzp1 Calu Srsf5 Pkm H4c9 Ermardl1 Tspan15 Llgl2 Ier2 Gadd45b Grb2 Ndel1 Sptan1 Rasa2 Rnf19b Mcl1 Alg1 Hibadh Chka Baiap2 Map2k1 Sertad1
Fos Naa30 Mapk14 Rpl12 Lrsam1 Dnajb9 Zfp568 Gapdh Aplp2 Spint2 Ppp1r2 Azin1 Rpl36al Mgat2 Uspl1 Insig1 Frmd6 Klf7 Als2 H4c17 Dync1h1 Gadd45a Galnt10 Styxl1 Mdh2
B2m Cd164 Poldip3 Erdr1x Atf4 Ezr Slc3a2 Cbx4 Sde2 Clcn4 Serinc3 Peli1 Ttc7 Me2 Carhsp1 Npm1 Gorasp2 Csrnp2 Arl15 Hapstr1 Slc9a1 Pnrc1 Ddi2 Id2 H3c13
H2bc18 Cdc42 Pdlim7 Amd2 Amd1 Eif3a Dhx9 Slc16a1 Ulk1 Dtd2 Depdc5 Vma12 Poldip2 Trp53inp1 Dusp1 Cpsf6 Slc5a3 Mrps6 Fzd5 Herc2 P4hb H3c10 Cited2 Slc1a5 Rhob
Slc66a1 Akr7a5 Zfp11 Tubd1 Srsf3 Rps6kb1 Klf10 Glul Bcas3 Acad12 Setd5 Psmd3 Tubb4b Hif1a F11r Ftl1 Ipp Ermardl2 Eif3j2 Eif3j1 Slc25a3 Cpeb2 Tor1b Opn3 Acer3
Prpsap1 Snip1 Dnali1 Slc2a8 Map2k2 Ldha Usp53 Tti2 Sgf29 Rplp0 Ncoa3 Wdr75 Prr15l Lima1 Ppia Mpzl1 Rps2 Paxip1 Cog6 Trim36 Klhl21 Jak1 Fubp1 Dnajb4 Eef2
Ulk2 Fam110c Tuft1 Snrpd3 Gucd1 Chchd2 Sqstm1 Tuba1c Plk2 Zdhhc13 Krtap10-35 Unc5b Nipa2 Nfkbiz Manf Srp9 Abi1 Ube2z Tsg101 Etfa Actn4 Sf3b1 Rnft1 Rps19 Atp6v0a1
Camsap3 Susd6 Ywhag Sap130 Rab11fip1 Slc7a5 Cdc34 Rpl22l1 Magi3 Zfp996 Rhot1 Psmd5 Ier5 Efnb2 Mtf2 Prkca Birc5 Litaf Crkl H2bc24 H2bc23 H2ac24 H2ac23 Dnajc25 Ctsl
Cct8 H2az1 Klf5 Haus1 Atp5f1a Garem1 Net1 Mia2 Pum2 Pgrmc1 Polg2 Oxsm Ngly1 Drg1 Clic4 Por Pkd1 Arrdc2 Tor1aip2 Nptxr Epcam 1700066M21Rik Sin3b Akap13 Rbm38
Pofut2 Il17rb Chdh Brap Acad10 Rbm28 H2bc13 H2ac13 Ptma Tatdn2 H4c8 Plpp1 H2-L H2-D1 Ankrd11 Sh2b1 Cpm Pim3 G3bp1 Pxn Man1a2 Tmem87b Gpatch2l Sh3bgrl2 Pik3c2a
Ermard Kctd18 Gnai2 Dock6 Cldn3 Sac3d1 Mob1b Zfyve16 Nrdc Kansl3 Hbegf Mapk8 Zc3h15 Zfp36l2 Bsg Smurf1 Kat6a Ccng2 Traf4 Stk36 Rnf25 Nfrkb Cep85 Mia3 Mfsd6l
Smurf2 Lrrc1 Dnajc10 Abhd10 Tpmt Kdm1b Irf6 Tmem183a Rnf103 Rad54l2 Cebpa Atoh8 H4c1 Art4 Mad2l1bp Hjurp A730008H23Rik Rnf32 Stk17b Smc6 Pcf11 Gen1 Tm2d1 Pdlim5 Pacsin2
Nucleolin Kank2 Tex30 H2bc21 H2ac21 H2ac20 Ccdc43 Cldn7 Ep400 Trpm7 H4c11 Eeig1 Tpm1 H4c14 Ccnl1 Slc38a2 Yes1 Prxl2c Grcc10 Alyref2 Cdc42se2 Washc4 2300009A05Rik Tmem165 Mef2a
Aff1 Slc25a15 Rab3ip Ppm1g Tcf4 Paip2 Ero1a Cdkn2aip Abhd17a Tmem175 Midn Gak Selenof Hs2st1 Rgmb Rfesd Tbc1d10a Pank2 Fech Asah1 Strada Slc18a1 Mtmr12 Dgkd Atp6v1b2
Rtn3 Appbp2 Ywhaq Tut7 Atg4d Oxr1 Elf3 Sc5d Rc3h1 Ppp1r12c Aqr Akap1 Mrpl17 Creb1 Psmd8 Or13a24 Zfp963 Snrk Pdia4 Irs2 Hnrnph1 Ddhd2 Slc2a1 Nudt1 Rsrc2
Kntc1 Ralgapa2 Ttc17 Uqcrc1 Prxl2a Myl12b Capn7 Birc2 Dbr1 Tsc22d2 Tdp2 Rpl17 Nrbp1 Mtrr Fastkd3 Dgat2 Acot13 Zfp346 Strn Ppfibp1 Spryd7 Rc3h2 Hif1an Zfc3h1 Thap2
Arrdc3 Csgalnact2 Tmem120b Tpr Tmtc3 Slc30a9 Odr4 Fgfr1 Cep290 Rnf10 Tbc1d16 Pomgnt1 Golga1 Ccdc40 Swap70 Ndufaf3 Ppm1b Grina Bicd2 Atp7a Ascc3 Brd3 Ist1 Atp5mc3 Dyrk2
Arf4 Pbld2 Hnrnph3 Cfl1 Zscan29 Supt5 Slc72a1 Efna3 Raver1 Gpx1 Epb42 Diaph1 Acly Sergef Dynlt1b Pou3f1 Sec31a Axin1 Rps21 Sesn2 Tmf1 Hacd2 Ss18 Rpl23 Pitrm1
Ptp4a1 Gtf2a2 Ano6 Kdm4c Thumpd3 Tgoln2 Tgoln1 Tatdn1 Ndufb9 Gm27021 Emc8 Cox4i1 Rps9 Ppp1r10 Mrps18b Mmaa Ddx3x Ssbp1 Arhgef37 Txn1 Jun Atad1 Map2k4 Eif2b3 Usp42
Ostm1 Hlcs H2bc8 H2bc11 H2ac8 H2ac11 Tigar Ptpn12 Cabyr Fam135a Egr1 Ap2a2 Urgcp Tmed9 Rps6 Rplp2 Ppp1r12a Eif4ebp2 Btaf1 Mob2 Marcksl1 Erf Coro1b Tubb6 Dennd6a
Ankfy1 Uchl5 Ro60 Hadhb Hadha Zfp655 Tuba4a Rab18 Fra10ac1 Timcc Psma6 Eno1 Gipc1 Cotl1 Zfand3 Ext1 Rnf146 Dstn Atp1b3 Txnl4a Slc48a1 Primpol Nudt4 Naa12 Casp3
Ube2s Itm2b Cox5a Arf1 Kpna4 Prkcd Rab3gap1 Lrrc28 Ube2a Tmem179b Serac1 H3c2 Gtf2h5 Rps8 Idh1 Rp9 Lyl1 Psip1 Gxylt1 Zbtb9 Exo5 Diablo Wrap73 Taf15 Napepld
Slc60a2b H2bc12 H2ac12 Taf4b Ppme1 Polr3d Pcmtd1 C2cd3 Mysm1 Appl1 Smg8 Ptpn2 Clcn3 Ndufa6 Znrf1 Ninl Map3k3 Tjp1 St14 Ccser2 Ubxn2a Sipa1l2 Hap1 Chmp5 Bag1
Zfp36 Ylpm1 Wfs1 Pawr Sowahc Septin10 Mlxip Atp5mc1 Cdan1 Taf6 Cnpy4 Wdr77 Ptges3 H3c11 Ddit3 Atp5pb Sugct Slc26a2 Mplkip Dmwd Bltp1 Otud3 Mrps33 Med26 Epc1
Cdc42ep4 Bltp2 Traf7 Pgrmc2 Fem1c Prim2 Atad2 Mast4 Ddx11 Cystm1 Txndc11 Nploc4 Ipmk Sfpq Rubcn Fyttd1 Dpy30 Gata4 B230219D22Rik Plag1 Cab39 Usp2 Sec61a2 Stau1 Pithd1
Cwc22 Tmx1 Mob1a Hdlbp Cant1 Arhgef11 Laptm4a Impa2 Dars1 Smad1 Edrf1 Stard3nl Sirt1 Puf60 Ykt6 Ubr3 Stxbp4 Rita1 Ddx54 Cox11 Faf1 Srp54c Srp54b Slc25a42 Guk1
Rhbdf2 Oat Hmga1b Hmga1 Raph1 Fyco1 Asph Erln Ppa1 Nxf1 Malt1 Luc7l Zfp119a Lrrc57 Haus2 Trim3 Aldh4a1 Tmem123 Tmem41a Psmg1 Mllt10 Mapk1 H4c12 Tkt Rtn4
Rassf3 Rab35 Clk4 BC049762 Anapc4 Tsku Pdss1 Rmp64 Slc61a1 Haus4 Gpam Zcwpw2 Ugdh Rasl11b Prmt7 B4galt3 Azi2 Mrps26 Kpna1 Glg1 Caprin2 Selenot Lysmd3 Irf8 H2ac25
Cyb5r4 Tubg1 Retreg3 Clcc1 Wipi1 Septin11 Gca Sfn Ndfip2 Gnai3 Ern1 Arrdc1 Wnk4 Psme3 Ippk Fasn Klc3 Ubxn4 Pi4k2b Pafah1b1 Edem3 Trim23 Trappc13 Shld3 Mphosph9
Flvcr1 Mtrfr Rab6a Nedd9 Cacybp Zfp770 Vamp1 Taf2 Smim13 Rpl31 Jtb Zfp397 Tra2a Tex261 Cltc Fbrsl1 Ddost Psmg2 Cep76 Pitpna Cyth3 2410002F23Rik Zbtb49 Polr2j Lyar
Chmp4c Add3 Tomm20 Stx12 Ccnyl1 Snx8 Ndufb8 Ppl Secisbp2l Canx Zfp207 Setdb2 Pole4 Nop58 Gm45935 Cab39l Atg5 Tiparp Sec63 Rps3 Pcyt2 Tmem131l Sh2d3c Lsm14b Kdm3a
Actr3 Zfp213 Sec61a1 Sec22a Lypla1 Hsf1 Cdc5l Bop1 Ranbp2 Mgrn1 Ubxn6 Hdgfl2 Vps37b Nt5dc3 Dpy19l4 Acap2 Ptp4a2 Wdr47 Ptcd3 Prdm2 Polr1a H1f0 Camk2d Plec Pikfyve
Morc3 Kat2a Ei24 Cdk10 Rbm19 Pim1 Cdk12 Tnk2 Rps27rt Rab13 Epb41l2 Dennd4b Smtn Rnf19a Mrpl49 Fdxr Fau Cldn4 Rfxap Nfe2 Bzw1 Zfp959 Zfp119b Smim8 Lrch3
